cation binding
Candida parapsilosis CDC317, Gene Ontology annotations

Binding to a cation, a charged atom or group of atoms with a net positive charge.

Identifier: GO:0043169
Parent terms: is a ion binding
Child terms with annotated genes: AMP binding (4); thiamine binding (1); thiamine pyrophosphate binding (5); metal ion binding (318); proton binding (1)
Aspect: molecular function
Further genes annotated only to more specific terms: 325
Evidence codes: IEA electronic annotation

Genes annotated directly: enables, IEA (5):
- GLC3 (1,4-alpha-glucan branching enzyme)
- PTC1 (type 2C protein phosphatase)
- PTC2 (type 2C protein phosphatase)
- PTC4 (type 2C protein phosphatase)
- PTC5 (type 2C protein phosphatase)
